Organism: Homo sapiens
Source: Human Protein Atlas

Genes (370):
- ABCA3: (group enriched, 405.5 nCPM)
- ABI3BP: (cell type enhanced, 259.7 nCPM)
- ACADL: (cell type enhanced, 97.3 nCPM)
- ADCY9: (cell type enhanced, 294.6 nCPM)
- ADGRF5: (cell type enhanced, 337.4 nCPM)
- ADPRH (ADP-ribosylarginine hydrolase): (cell type enhanced, 14.1 nCPM)
- ADRB1: (cell type enhanced, 36.3 nCPM)
- ADRB2: (cell type enhanced, 175.2 nCPM)
- AGER: (cell type enriched, 1356.7 nCPM)
- AJUBA (ajuba LIM protein): (cell type enhanced, 2.5 nCPM)
- ALCAM: (cell type enhanced, 1172.5 nCPM)
- ALDH3A2: (cell type enhanced, 297.2 nCPM)
- ALDH3B1: (cell type enhanced, 77.6 nCPM)
- ALPG: (cell type enhanced, 1.4 nCPM)
- ALPP: (group enriched, 67.7 nCPM)
- ANKRD1: (group enriched, 1510.9 nCPM)
- ANKRD29: (cell type enriched, 490.7 nCPM)
- ANKS6: (cell type enhanced, 67.2 nCPM)
- ANOS1: (cell type enhanced, 339.9 nCPM)
- ANXA3 (annexin A3): (cell type enhanced, 816.7 nCPM)
- ANXA8: (cell type enhanced, 21.1 nCPM)
- AP1S3: (cell type enhanced, 77.3 nCPM)
- APBB2: (cell type enhanced, 926.5 nCPM)
- AQP1: (cell type enhanced, 466.6 nCPM)
- AQP4: (cell type enhanced, 568.4 nCPM)
- ARHGAP44: (cell type enhanced, 278.7 nCPM)
- ARRB1: (cell type enhanced, 214.5 nCPM)
- ARSJ: (cell type enhanced, 110.2 nCPM)
- ATAD3C: (cell type enhanced, 28.1 nCPM)
- ATOH8 (atonal bHLH transcription factor 8): (cell type enhanced, 52.2 nCPM)
- ATP11A: (cell type enhanced, 870.3 nCPM)
- ATP13A4: (cell type enhanced, 653.2 nCPM)
- ATP1A1: (cell type enhanced, 1174.7 nCPM)
- ATP2B4 (ATPase plasma membrane Ca2+ transporting 4): (cell type enhanced, 486.4 nCPM)
- B3GNT7: (cell type enhanced, 81.7 nCPM)
- BCAM: (cell type enhanced, 337.9 nCPM)
- BCL2L1: (cell type enhanced, 389.3 nCPM)
- BCL9L: (cell type enhanced, 179.5 nCPM)
- BDNF: (cell type enhanced, 56.9 nCPM)
- BFSP1: (cell type enhanced, 21.1 nCPM)
- BMP2: (cell type enhanced, 193.1 nCPM)
- BOK: (cell type enhanced, 65.1 nCPM)
- C10orf67: (cell type enhanced, 59.4 nCPM)
- C14orf132: (cell type enhanced, 117.6 nCPM)
- C1orf116: (cell type enhanced, 244.4 nCPM)
- C1orf167: (cell type enhanced, 80.1 nCPM)
- C1orf198: (cell type enhanced, 143.4 nCPM)
- C3orf52: (cell type enhanced, 149.2 nCPM)
- C4BPA: (cell type enhanced, 195.9 nCPM)
- CACNA2D2 (calcium voltage-gated channel auxiliary subunit alpha2delta 2): (cell type enhanced, 82.0 nCPM)
- CACNG4 (calcium voltage-gated channel auxiliary subunit gamma 4): (cell type enhanced, 104.3 nCPM)
- CADM1: (cell type enhanced, 1114.7 nCPM)
- CAPN2: (cell type enhanced, 677.4 nCPM)
- CAPN9: (cell type enhanced, 53.8 nCPM)
- CAV1: (cell type enhanced, 1960.5 nCPM)
- CAV2: (cell type enhanced, 797.6 nCPM)
- CAVIN1: (cell type enhanced, 483.2 nCPM)
- CCDC9B: (cell type enhanced, 24.2 nCPM)
- CCN1: (cell type enhanced, 614.0 nCPM)
- CCND1: (cell type enhanced, 611.9 nCPM)
- CD151: (cell type enhanced, 611.9 nCPM)
- CD47: (cell type enhanced, 618.0 nCPM)
- CD55: (cell type enhanced, 2487.6 nCPM)
- CD80: (cell type enhanced, 5.1 nCPM)
- CDKL5: (cell type enhanced, 229.4 nCPM)
- CDKN2B: (cell type enhanced, 107.3 nCPM)
- CDR2L (cerebellar degeneration related protein 2 like): (cell type enhanced, 58.0 nCPM)
- CEACAM6: (cell type enhanced, 1945.0 nCPM)
- CFLAR: (cell type enhanced, 787.2 nCPM)
- CGN: (cell type enhanced, 272.4 nCPM)
- CISH: (cell type enhanced, 32.7 nCPM)
- CLDN18: (cell type enhanced, 871.0 nCPM)
- CLDN7: (cell type enhanced, 72.5 nCPM)
- CLIC2: (cell type enhanced, 113.6 nCPM)
- CLIC3: (cell type enhanced, 740.1 nCPM)
- CLIC5: (group enriched, 992.7 nCPM)
- CLPTM1L: (cell type enhanced, 222.0 nCPM)
- CMTM4: (cell type enhanced, 221.0 nCPM)
- CNKSR1 (connector enhancer of kinase suppressor of Ras 1): (cell type enhanced, 67.2 nCPM)
- CNTN6: (cell type enhanced, 224.0 nCPM)
- COL12A1: (cell type enhanced, 328.0 nCPM)
- COL4A1: (cell type enhanced, 394.8 nCPM)
- COL4A2: (cell type enhanced, 723.0 nCPM)
- COL4A3: (cell type enhanced, 393.5 nCPM)
- COL4A4: (cell type enhanced, 476.6 nCPM)
- COL8A1 (collagen type VIII alpha 1 chain): (cell type enhanced, 971.5 nCPM)
- CSPG5: (cell type enhanced, 53.6 nCPM)
- CTF1: (cell type enhanced, 17.7 nCPM)
- CTSE: (cell type enhanced, 650.2 nCPM)
- CTU1: (cell type enhanced, 35.4 nCPM)
- CYP4B1: (cell type enhanced, 313.2 nCPM)
- DAPK2: (cell type enhanced, 785.8 nCPM)
- DDAH1: (cell type enhanced, 337.5 nCPM)
- DENND3: (cell type enhanced, 301.6 nCPM)
- DGKD: (cell type enhanced, 204.1 nCPM)
- DHCR24: (cell type enhanced, 398.1 nCPM)
- DPP9: (cell type enhanced, 98.8 nCPM)
- DPY19L1 (dpy-19 like C-mannosyltransferase 1): (cell type enhanced, 207.7 nCPM)
- DSTN (destrin, actin depolymerizing factor): (cell type enhanced, 3626.8 nCPM)
- DTX3L: (cell type enhanced, 80.4 nCPM)
- DTX4: (cell type enhanced, 61.5 nCPM)
- DUOX1: (cell type enhanced, 385.9 nCPM)
- DUOXA1: (cell type enhanced, 219.1 nCPM)
- DUSP18: (cell type enhanced, 225.7 nCPM)
- DUSP7: (cell type enhanced, 84.9 nCPM)
- DVL1: (cell type enhanced, 77.6 nCPM)
- EDN1: (cell type enhanced, 226.1 nCPM)
- EFEMP1: (cell type enhanced, 310.4 nCPM)
- EFNA1: (cell type enhanced, 298.6 nCPM)
- EHD2: (cell type enhanced, 246.8 nCPM)
- EMP2: (cell type enriched, 5548.1 nCPM)
- ENSG00000289281: (cell type enhanced, 1.0 nCPM)
- ENTREP1: (cell type enhanced, 189.5 nCPM)
- EPDR1: (cell type enhanced, 59.9 nCPM)
- EPPK1: (cell type enhanced, 83.9 nCPM)
- ESYT3: (cell type enhanced, 65.2 nCPM)
- EVA1A: (cell type enhanced, 85.2 nCPM)
- F11R: (cell type enhanced, 164.7 nCPM)
- F3: (cell type enhanced, 814.0 nCPM)
- FADS3: (cell type enhanced, 250.9 nCPM)
- FAM174B: (cell type enhanced, 217.2 nCPM)
- FAS: (cell type enhanced, 104.1 nCPM)
- FLNA: (cell type enhanced, 700.6 nCPM)
- FLRT3: (cell type enhanced, 359.6 nCPM)
- FOLR1: (cell type enhanced, 426.1 nCPM)
- FOXA2: (cell type enhanced, 69.9 nCPM)
- FZD2: (cell type enhanced, 28.9 nCPM)
- FZD5: (cell type enhanced, 99.5 nCPM)
- FZD6: (cell type enhanced, 209.5 nCPM)
- FZD8: (cell type enhanced, 58.1 nCPM)
- GALNT18 (polypeptide N-acetylgalactosaminyltransferase 18): (cell type enhanced, 360.4 nCPM)
- GALNT5: (cell type enhanced, 220.1 nCPM)
- GAS6: (cell type enhanced, 372.0 nCPM)
- GGTLC1: (group enriched, 202.5 nCPM)
- GGTLC3: (cell type enriched, 2.9 nCPM)
- GJA1: (cell type enhanced, 446.7 nCPM)
- GPC5 (glypican 5): (cell type enhanced, 1706.4 nCPM)
- GPR39: (cell type enhanced, 300.1 nCPM)
- GPRC5A: (cell type enhanced, 3635.1 nCPM)
- GPRC5D: (cell type enhanced, 10.2 nCPM)
- GPRIN2: (cell type enhanced, 50.4 nCPM)
- GRAMD2A: (cell type enhanced, 76.9 nCPM)
- GRK5: (cell type enhanced, 295.4 nCPM)
- HACD1: (cell type enhanced, 157.4 nCPM)
- HELT: (cell type enhanced, 2.5 nCPM)
- HMSD: (cell type enhanced, 15.3 nCPM)
- HPCAL1 (hippocalcin like 1): (cell type enhanced, 562.3 nCPM)
- HSPG2 (heparan sulfate proteoglycan 2): (cell type enhanced, 306.7 nCPM)
- HYAL1: (cell type enhanced, 30.5 nCPM)
- ICAM1: (cell type enhanced, 906.0 nCPM)
- ICAM4 (intercellular adhesion molecule 4 (Landsteiner-Wiener blood group)): (cell type enhanced, 25.6 nCPM)
- ICAM5: (cell type enhanced, 27.7 nCPM)
- ID4: (cell type enhanced, 347.3 nCPM)
- IFIT5: (cell type enhanced, 39.5 nCPM)
- IL15RA: (cell type enhanced, 53.0 nCPM)
- IL32 (interleukin 32): (cell type enhanced, 417.0 nCPM)
- IRX2 (iroquois homeobox 2): (cell type enhanced, 253.4 nCPM)
- ITGA3: (cell type enhanced, 500.5 nCPM)
- ITGB6: (cell type enhanced, 147.9 nCPM)
- ITPR3: (cell type enhanced, 120.5 nCPM)
- KCNQ3: (cell type enhanced, 353.1 nCPM)
- KHDRBS2: (cell type enhanced, 827.0 nCPM)
- KLRG2: (cell type enhanced, 30.4 nCPM)
- KRT18: (cell type enhanced, 2617.6 nCPM)
- KRT19: (cell type enhanced, 3796.0 nCPM)
- KRT7: (cell type enhanced, 7673.7 nCPM)
- KRT80: (cell type enhanced, 101.4 nCPM)
- LAMA3: (cell type enhanced, 1004.7 nCPM)
- LAMA5: (cell type enhanced, 129.4 nCPM)
- LAMB3: (cell type enhanced, 331.0 nCPM)
- LAYN: (cell type enhanced, 75.2 nCPM)
- LDLR: (cell type enhanced, 560.4 nCPM)
- LIMCH1: (cell type enhanced, 1912.1 nCPM)
- LIMD1: (cell type enhanced, 219.4 nCPM)
- LIMS2: (cell type enhanced, 66.1 nCPM)
- LLGL2: (cell type enhanced, 597.0 nCPM)
- LMO3 (LIM domain only 3): (cell type enhanced, 645.0 nCPM)
- LMO7: (cell type enhanced, 1487.6 nCPM)
- LNX2: (cell type enhanced, 210.1 nCPM)
- LPCAT1: (cell type enhanced, 66.2 nCPM)
- LRRC1: (cell type enhanced, 244.5 nCPM)
- LRRN4: (cell type enhanced, 49.7 nCPM)
- LTBR: (cell type enhanced, 151.2 nCPM)
- MAGI3: (cell type enhanced, 1287.9 nCPM)
- MAP2: (cell type enhanced, 576.4 nCPM)
- MATN3: (cell type enhanced, 33.6 nCPM)
- MBIP: (cell type enhanced, 176.3 nCPM)
- MEGF9: (cell type enhanced, 742.9 nCPM)
- MGAT3: (cell type enhanced, 32.0 nCPM)
- MGLL: (cell type enhanced, 1177.3 nCPM)
- MGST1: (cell type enhanced, 1350.9 nCPM)
- MICAL2: (cell type enhanced, 424.6 nCPM)
- MISP: (cell type enhanced, 116.6 nCPM)
- MMP23B: (cell type enhanced, 3.6 nCPM)
- MPP3: (cell type enhanced, 98.7 nCPM)
- MRPL14: (cell type enhanced, 434.6 nCPM)
- MS4A15: (group enriched, 116.4 nCPM)
- MSLN: (cell type enhanced, 375.8 nCPM)
- MSN: (cell type enhanced, 480.3 nCPM)
- MST1R: (cell type enhanced, 39.6 nCPM)
- MUC1: (cell type enhanced, 192.9 nCPM)
- MYH15: (cell type enhanced, 13.6 nCPM)
- MYL9: (cell type enhanced, 983.3 nCPM)
- MYO1B: (cell type enhanced, 592.5 nCPM)
- MYO1C: (cell type enhanced, 295.3 nCPM)
- MYO5C: (cell type enhanced, 288.6 nCPM)
- MYRF: (cell type enhanced, 141.5 nCPM)
- NACC1 (nucleus accumbens associated 1): (cell type enhanced, 57.3 nCPM)
- NAGS: (cell type enhanced, 9.8 nCPM)
- NAPSA: (group enriched, 1828.9 nCPM)
- NBEAL2: (cell type enhanced, 210.8 nCPM)
- NCKAP5: (cell type enhanced, 2153.5 nCPM)
- NDNF: (cell type enhanced, 143.3 nCPM)
- NDST1: (cell type enhanced, 123.6 nCPM)
- NKX2-1: (cell type enhanced, 2.5 nCPM)
- NOD1: (cell type enhanced, 88.8 nCPM)
- NPNT: (cell type enhanced, 492.7 nCPM)
- NXN: (cell type enhanced, 345.8 nCPM)
- OSGIN2: (cell type enhanced, 171.7 nCPM)
- OSMR: (cell type enhanced, 313.9 nCPM)
- OTULINL: (cell type enhanced, 324.9 nCPM)
- P4HA2: (cell type enhanced, 190.2 nCPM)
- PALM2AKAP2: (cell type enhanced, 485.6 nCPM)
- PAPSS2 (3'-phosphoadenosine 5'-phosphosulfate synthase 2): (cell type enhanced, 595.0 nCPM)
- PARD6B: (cell type enhanced, 285.9 nCPM)
- PARP12: (cell type enhanced, 84.0 nCPM)
- PARP14: (cell type enhanced, 415.6 nCPM)
- PCDHA12: (cell type enhanced, 1.0 nCPM)
- PCDHAC2: (cell type enhanced, 1.4 nCPM)
- PCSK9: (cell type enhanced, 5.9 nCPM)
- PCYOX1: (cell type enhanced, 230.9 nCPM)
- PDGFA: (cell type enhanced, 138.5 nCPM)
- PDLIM2: (cell type enhanced, 11.7 nCPM)
- PDPN: (cell type enhanced, 108.9 nCPM)
- PEBP4: (cell type enhanced, 302.1 nCPM)
- PHACTR1: (cell type enhanced, 736.6 nCPM)
- PHACTR3: (cell type enhanced, 108.1 nCPM)
- PHETA1: (cell type enhanced, 25.0 nCPM)
- PHLDB2: (cell type enhanced, 397.3 nCPM)
- PIEZO1: (cell type enhanced, 101.6 nCPM)
- PKDCC: (cell type enhanced, 120.1 nCPM)
- PLAAT2: (cell type enhanced, 33.1 nCPM)
- PLAAT4: (cell type enhanced, 345.3 nCPM)
- PLEKHO1 (pleckstrin homology domain containing O1): (cell type enhanced, 185.5 nCPM)
- PLLP: (cell type enhanced, 222.6 nCPM)
- PLS3: (cell type enhanced, 502.2 nCPM)
- PLXNA1: (cell type enriched, 165.5 nCPM)
- PLXNA2: (cell type enhanced, 339.8 nCPM)
- PLXNB2: (cell type enhanced, 208.0 nCPM)
- PMEPA1: (cell type enhanced, 339.3 nCPM)
- POGK: (cell type enhanced, 122.6 nCPM)
- PON2: (cell type enhanced, 318.9 nCPM)
- PPP4R1: (cell type enhanced, 395.3 nCPM)
- PRKCZ: (group enriched, 483.6 nCPM)
- PROSER2: (cell type enhanced, 77.7 nCPM)
- PRR15L: (cell type enhanced, 96.0 nCPM)
- PTGS2 (prostaglandin-endoperoxide synthase 2): (cell type enhanced, 296.2 nCPM)
- PTPN1: (cell type enhanced, 687.8 nCPM)
- PTPN21: (cell type enhanced, 142.0 nCPM)
- PTPRE: (cell type enhanced, 505.7 nCPM)
- PXDC1: (cell type enhanced, 118.0 nCPM)
- RAB11FIP1: (cell type enhanced, 3603.6 nCPM)
- RANBP17: (cell type enhanced, 545.4 nCPM)
- RBMS2: (cell type enhanced, 231.4 nCPM)
- RBMS3: (cell type enhanced, 562.6 nCPM)
- RCAN3: (cell type enhanced, 173.5 nCPM)
- RGCC: (cell type enhanced, 384.3 nCPM)
- RHOBTB2: (cell type enhanced, 163.4 nCPM)
- RHOF: (cell type enhanced, 124.5 nCPM)
- RIMKLA: (cell type enhanced, 80.4 nCPM)
- RIPPLY3: (cell type enhanced, 6.2 nCPM)
- RNASE1: (cell type enhanced, 1645.7 nCPM)
- RNF213: (cell type enhanced, 684.1 nCPM)
- ROR1: (cell type enhanced, 1246.5 nCPM)
- RPS6KA4: (cell type enhanced, 48.5 nCPM)
- RRAS: (cell type enhanced, 164.3 nCPM)
- RTKN2: (cell type enhanced, 287.9 nCPM)
- S100A6: (cell type enhanced, 9120.5 nCPM)
- SCAI: (cell type enhanced, 256.7 nCPM)
- SCNN1A: (cell type enhanced, 393.4 nCPM)
- SCNN1B: (cell type enhanced, 192.9 nCPM)
- SCUBE1: (cell type enhanced, 26.3 nCPM)
- SDC1: (cell type enhanced, 303.8 nCPM)
- SDR16C5: (cell type enhanced, 230.7 nCPM)
- SEC14L4: (cell type enhanced, 8.6 nCPM)
- SEC14L6: (cell type enhanced, 11.2 nCPM)
- SEMA3B: (cell type enhanced, 260.6 nCPM)
- SEMA3E: (cell type enhanced, 164.8 nCPM)
- SERTM1: (cell type enhanced, 25.6 nCPM)
- SFTA2: (group enriched, 413.3 nCPM)
- SFTPB: (group enriched, 9996.4 nCPM)
- SGMS2: (cell type enhanced, 511.5 nCPM)
- SHE: (cell type enhanced, 24.3 nCPM)
- SHH: (cell type enhanced, 16.2 nCPM)
- SHROOM3: (cell type enhanced, 1116.1 nCPM)
- SLC12A4: (cell type enhanced, 52.1 nCPM)
- SLC12A8: (cell type enhanced, 74.8 nCPM)
- SLC15A2: (cell type enhanced, 132.3 nCPM)
- SLC16A5: (cell type enhanced, 89.2 nCPM)
- SLC1A1: (cell type enhanced, 231.3 nCPM)
- SLC22A31 (solute carrier family 22 member 31): (cell type enhanced, 60.8 nCPM)
- SLC34A2: (cell type enhanced, 867.2 nCPM)
- SLC35E4: (cell type enhanced, 34.0 nCPM)
- SLC39A8 (solute carrier family 39 member 8): (cell type enhanced, 1203.0 nCPM)
- SMAD7: (cell type enhanced, 115.2 nCPM)
- SNX22: (cell type enhanced, 80.8 nCPM)
- SNX25: (cell type enhanced, 402.6 nCPM)
- SPOCK2: (cell type enhanced, 817.1 nCPM)
- SPRING1: (cell type enhanced, 213.5 nCPM)
- SPRYD7: (cell type enhanced, 177.5 nCPM)
- ST6GALNAC5: (cell type enhanced, 409.2 nCPM)
- STK17A: (cell type enhanced, 389.8 nCPM)
- STOM: (cell type enhanced, 458.5 nCPM)
- STX11: (cell type enhanced, 147.8 nCPM)
- STX2: (cell type enhanced, 111.1 nCPM)
- SUSD2: (cell type enhanced, 248.9 nCPM)
- SYDE2: (cell type enhanced, 76.7 nCPM)
- SYNPO (synaptopodin): (cell type enhanced, 72.7 nCPM)
- SYT15: (cell type enhanced, 9.8 nCPM)
- TACC2 (transforming acidic coiled-coil containing protein 2): (cell type enhanced, 680.5 nCPM)
- TBC1D2: (cell type enhanced, 341.4 nCPM)
- TEAD4: (cell type enhanced, 63.1 nCPM)
- TENT5B: (cell type enhanced, 117.2 nCPM)
- TES: (cell type enhanced, 444.0 nCPM)
- TGFBR2: (cell type enhanced, 446.4 nCPM)
- TGM1: (cell type enhanced, 7.8 nCPM)
- TIMP3: (cell type enhanced, 2805.9 nCPM)
- TKT: (cell type enhanced, 934.6 nCPM)
- TLR3: (cell type enhanced, 28.2 nCPM)
- TMC5: (cell type enhanced, 374.1 nCPM)
- TMC7: (cell type enhanced, 76.4 nCPM)
- TMEM125: (cell type enhanced, 155.2 nCPM)
- TMEM139 (transmembrane protein 139): (cell type enhanced, 40.9 nCPM)
- TMEM43: (cell type enhanced, 55.2 nCPM)
- TMEM63B: (cell type enhanced, 153.5 nCPM)
- TMOD3: (cell type enhanced, 723.6 nCPM)
- TNFRSF12A: (cell type enhanced, 534.6 nCPM)
- TNS1 (tensin 1): (cell type enhanced, 369.3 nCPM)
- TPRN: (cell type enhanced, 57.3 nCPM)
- TRAM1: (cell type enhanced, 1041.7 nCPM)
- TRIM47: (cell type enhanced, 65.0 nCPM)
- TRIM71: (cell type enhanced, 18.0 nCPM)
- TRNP1: (cell type enhanced, 78.7 nCPM)
- TSPAN13: (cell type enhanced, 512.6 nCPM)
- TSPAN15: (cell type enhanced, 145.7 nCPM)
- TSPAN4 (tetraspanin 4): (cell type enhanced, 155.7 nCPM)
- TUBB6: (cell type enhanced, 376.0 nCPM)
- UBTD1: (cell type enhanced, 109.7 nCPM)
- ULBP3: (cell type enhanced, 6.6 nCPM)
- UNC13B: (cell type enhanced, 387.0 nCPM)
- UNC13D: (cell type enhanced, 213.5 nCPM)
- UPK3B: (group enriched, 22.3 nCPM)
- USP27X: (cell type enhanced, 17.6 nCPM)
- UTRN: (cell type enhanced, 1287.3 nCPM)
- VEGFA (vascular endothelial growth factor A): (cell type enhanced, 342.6 nCPM)
- VEPH1: (cell type enhanced, 214.8 nCPM)
- VSTM2L: (cell type enhanced, 43.5 nCPM)
- WFS1: (cell type enhanced, 170.6 nCPM)
- WNT3A: (cell type enhanced, 36.8 nCPM)
- WNT7A (Wnt family member 7A): (cell type enhanced, 44.2 nCPM)
- WNT9A: (cell type enhanced, 67.2 nCPM)
- WTIP (WT1 interacting protein): (cell type enhanced, 128.9 nCPM)
- WWC1: (cell type enhanced, 646.0 nCPM)
- WWC2: (cell type enhanced, 638.7 nCPM)
- XKRX: (cell type enhanced, 10.0 nCPM)
- YEATS2: (cell type enhanced, 261.3 nCPM)
- ZBED2: (cell type enhanced, 61.0 nCPM)
- ZDHHC9: (cell type enhanced, 217.3 nCPM)
- ZNF431: (cell type enhanced, 257.9 nCPM)
- ZNF597 (zinc finger protein 597): (cell type enhanced, 12.8 nCPM)

Gene class: Elevated expression in Alveolar cells type 1 (cell type)
